Organism: Homo sapiens
Source: DGIdb

Targets (10):
- AGTR1 (angiotensin II receptor type 1): NCI
- ANPEP (alanyl aminopeptidase, membrane): NCI
- B2M (beta-2-microglobulin): JAX-CKB
- BCL2 (BCL2 apoptosis regulator): NCI
- CD44 (CD44 molecule (IN blood group)): NCI
- CYP27B1 (cytochrome P450 family 27 subfamily B member 1): NCI
- IRF2 (interferon regulatory factor 2): NCI
- NTRK1 (neurotrophic receptor tyrosine kinase 1): NCI
- TG (thyroglobulin): NCI
- TYMS (thymidylate synthetase): NCI

Compound: GAMMA-INTERFERON
